Gene list: MP_MYELOFIBROSIS
Species: Mus musculus
Database: MSigDB 2026.2.Mm, Mammalian Phenotype Ontology
Description: appearance of fibrous connective tissue in the bone marrow, often resulting from inflammation or injury; especially replacement of the marrow with collagenous connective tissue fibers, frequently accompanied by splenomegaly and anemia or cytopenias
Exact source: MP:0011747

Members (10):
Mpig6b, Ncor2, Esr2, Arid4a, Mir146, Zfand2b, Nbeal2, Gata1, Stim1, Clcn7
